Organism: Drosophila melanogaster
Source: Alliance of Genome Resources curated wild-type expression

Genes expressed here (1):
- Myo31DF (Myosin 31DF): (larval stage, in situ reporter) PMID:20659588

Structure: larval MB calyx glomerulus A2
A larval mushroom body calyx glomerulus that is usually located ventrolaterally within the calyx.
Identifier: FBbt:00007193
Parent terms: is a larval mushroom body calyx glomerulus
